Organism: Xenopus tropicalis
Source: Alliance of Genome Resources disease annotations
Evidence codes: IEA electronic annotation

Associated genes (3):
- gstt1 (glutathione S-transferase theta 1): implicated via orthology, IEA based on GSTT1 (Hsa)
- LOC100494743 (intercellular adhesion molecule 5): marker via orthology, IEA based on ICAM1 (Hsa)
- LOC100494903 (intercellular adhesion molecule 5): marker via orthology, IEA based on ICAM1 (Hsa)

Further genes annotated to more specific terms (4):
- cat (catalase, gene 1)
- cat.2 (catalase, gene 2)
- cat.3 (catalase, gene 3)
- pecam1 (platelet and endothelial cell adhesion molecule 1)

Disease: venous insufficiency
A vein disease that is characterized by impaired flow of blood through the veins.
Identifier: DOID:10128
Synonyms: peripheral venous insufficiency; Venous Insufficiencies
Parent terms: is a vein disease
Child terms with annotated genes: chronic venous insufficiency (4)
